Relations of Homo sapiens SLC25A39 in curated interaction databases, through Pathway Commons

SLC25A39 interacts with ADORA2A (IntAct/BioGRID) [PMID 28298427]; ENO1 (BioGRID) [PMID 22658674]; HSPD1 (IntAct/BioGRID) [PMID 28514442, 33961781]; IMPDH1 (BioGRID) [PMID 33961781]; MOV10 (BioGRID) [PMID 22658674]; NXF1 (BioGRID) [PMID 22658674]; RIGI (BioGRID) [PMID 32513696]; TOP3B (BioGRID) [PMID 35748872].